# programmed necrotic cell death

Organism: Homo sapiens
Source: Gene Ontology annotations
Aspect: biological process
Evidence codes: IDA direct assay; IEA electronic annotation; ISS sequence or structural similarity

A necrotic cell death process that results from the activation of endogenous cellular processes, such as signaling involving death domain receptors or Toll-like receptors.

Genes annotated directly (5):
- ATG9A (autophagy related 9A): involved in, ISS; IEA
- ATG9B (autophagy related 9B): involved in, ISS
- NINJ1 (ninjurin 1): involved in, IDA PMID:33472215
- RIPK1 (receptor interacting serine/threonine kinase 1): involved in, ISS (occurs in cardiac muscle cell; part of cellular response to hydrogen peroxide); IEA
- RIPK3 (receptor interacting serine/threonine kinase 3): involved in, ISS (occurs in cardiac muscle cell; part of cellular response to hydrogen peroxide); IEA

Further genes annotated to more specific terms (15):
- ALKBH7 (alkB homolog 7, RNA demethylase)
- BIRC2 (baculoviral IAP repeat containing 2)
- CYLD (CYLD lysine 63 deubiquitinase)
- FADD (Fas associated via death domain)
- FAS (Fas cell surface death receptor)
- FASLG (Fas ligand)
- IPMK (inositol polyphosphate multikinase)
- ITPK1 (inositol-tetrakisphosphate 1-kinase)
- MLKL (mixed lineage kinase domain like pseudokinase)
- PGAM5 (PGAM family member 5, mitochondrial serine/threonine protein phosphatase)
- PPIF (peptidylprolyl isomerase F)
- TLR3 (toll like receptor 3)
- TNF (tumor necrosis factor)
- TRPM7 (transient receptor potential cation channel subfamily M member 7)
- ZBP1 (Z-DNA binding protein 1)

Identifier: GO:0097300
Synonyms: programmed cell death by necrosis
Parent terms: is a programmed cell death
Child terms with annotated genes: necroptotic process (15); regulation of mitochondrial membrane permeability involved in programmed necrotic cell death (2)
